regulation of microtubule binding
Homo sapiens, Harmonizome dataset GO Biological Process Annotations 2023

Link: http://amigo.geneontology.org/amigo/term/GO_1904526
Set type: biological process
Association: gene-biological process associations from curated gene annotations
Measurement: association by literature curation

Genes (7):
- ABL1 (ABL proto-oncogene 1, non-receptor tyrosine kinase)
- DRC4 (dynein regulatory complex subunit 4)
- MAP2 (microtubule associated protein 2)
- MARK2 (microtubule affinity regulating kinase 2)
- PPP2CA (protein phosphatase 2 catalytic subunit alpha)
- PPP2CB (protein phosphatase 2 catalytic subunit beta)
- TTBK2 (tau tubulin kinase 2)
